Organism: Candida tropicalis MYA-3404
Source: Gene Ontology annotations
Aspect: molecular function
Evidence codes: IEA electronic annotation

Genes annotated directly (1):
- HEX1 (Hex1p): enables, IEA

GO term: beta-N-acetylhexosaminidase activity
Catalysis of the hydrolysis of terminal non-reducing N-acetyl-D-hexosamine residues in N-acetyl-beta-D-hexosaminides.
Identifier: GO:0004563
Parent terms: is a hexosaminidase activity
